# Cold Hypersensitivity

Organism: Homo sapiens
Source: Rat Genome Database disease ontology annotations
Evidence codes: ISO sequence orthology

Genes annotated directly (1):
- TRPA1 (transient receptor potential cation channel subfamily A member 1): ISO PMID:21068322

Identifier: DOID:9000194
Parent terms: is a Cryopyrin-Associated Periodic Syndromes
